Disease: endodermal sinus tumor
Species: Mus musculus
Database: Alliance of Genome Resources disease annotations
Description: A germ cell cancer that has material basis in cells that line the yolk sac of the embryo.
Identifier: DOID:1911
Synonyms: endodermal sinus tumors; endodermal sinus tumour; hepatoid yolk sac tumour; infantile embryonal carcinoma; yolk sac neoplasm; yolk sac tumor
Parent terms: is a mixed cell type cancer; is a germ cell cancer; is a germ cell and embryonal cancer; is a Mesonephroma
Evidence codes: IEA electronic annotation

Associated genes (5):
- Afp (alpha fetoprotein): marker via orthology, IEA based on AFP (Hsa)
- Ctnnb1 (catenin beta 1): marker via orthology, IEA based on CTNNB1 (Hsa)
- Fgf8 (fibroblast growth factor 8): marker via orthology, IEA based on FGF8 (Hsa)
- Sall4 (spalt like transcription factor 4): marker via orthology, IEA based on SALL4 (Hsa)
- Wnt2b (wingless-type MMTV integration siteWNT): marker via orthology, IEA based on WNT2B (Hsa)
